Organism: Homo sapiens
Source: Probes & Drugs

Targets (14):
- CASP4 (caspase 4): biochemical pActivity 4.48
- CTSZ (cathepsin Z): biochemical pActivity 6.03
- PROK: biochemical pActivity 4.13
- MMP14 (matrix metallopeptidase 14): biochemical pActivity 4.14
- CTSK (cathepsin K): biochemical pActivity 7.63
- CTSS (cathepsin S): biochemical pActivity 7.8
- CTSL (cathepsin L): biochemical pActivity 6.93
- CTSH (cathepsin H): biochemical pActivity 6.9
- CTSV (cathepsin V): biochemical pActivity 6.62
- BACE1 (beta-secretase 1): biochemical pActivity 4.2
- CTSC (cathepsin C): biochemical pActivity 7.46
- ADAM17 (ADAM metallopeptidase domain 17): biochemical pActivity 4.13
- KLK4 (kallikrein related peptidase 4): biochemical pActivity 4.84
- CTSB (cathepsin B): biochemical pActivity 4.97

Compound: Cruzain-IN-1
